Structure: small field neuron of the central complex
Species: Drosophila melanogaster
Database: Alliance of Genome Resources curated wild-type expression
Description: A small field neuron that innervates the adult central complex. The majority of small field neurons of the central complex are intrinsic to it, and they typically connect one central complex domain to another. Some also connect subdomains within a single central complex domain.
Identifier: FBbt:00007514
Parent terms: is a small field neuron; is a adult central complex neuron; is a adult interneuron; part of adult brain
Child terms with annotated genes: adult protocerebral bridge 1 glomerulus-ellipsoid body tile-nodulus 1 neuron (1); fan-shaped body extrinsic columnar neuron (2)

Genes expressed here (4):
- ChAT (Choline acetyltransferase): (adult stage, in situ reporter) PMID:28632130
- ed (echinoid): (pharate adult stage, immunohistochemistry) PMID:20187144; (pharate adult stage P11(i), immunohistochemistry) PMID:20187144; 21 more
- ple (pale): (adult stage, in situ reporter) PMID:28632130
- VGlut (Vesicular glutamate transporter): (adult stage, in situ reporter) PMID:28632130

Further genes annotated to more specific terms (3):
smid, Ald1, PlexB
